Set: BI-2536
Species: Homo sapiens
Database: KEA3, KinomeScan library
Content: kinases bound by a drug in KINOMEscan assays

Kinases bound (38):
ALK CAMK2A CAMKK2 CLK2 CLK3 DAPK1 DAPK2 DAPK3 DCLK1 DCLK2 EGFR GAK KKCC1 KPCD1 KPCD2 KPCD3 LTK MAPK7 MELK MET MYLK NEK2 PHKG2 PLK1 PLK3
PTK2 PTK2B ROS1 RPS6KA1 RPS6KA2 RPS6KA4 RPS6KA5 RPS6KA6 SLK STK16 STK33 TNK1 TTK
